persian gulf syndrome
Rattus norvegicus, Rat Genome Database disease ontology annotations

A syndrome affecting returning military veterans and civilian workers of the Gulf War.

Identifier: DOID:4491
Synonyms: gulf war syndrome
Parent terms: is a syndrome; is a Occupational Diseases
Evidence codes: ISO sequence orthology

Genes annotated directly (1):
- Pon1 (paraoxonase 1): ISO from CTD PMID:10373407
